Organism: Homo sapiens
Source: HGNC gene groups

Members (3):
- GALR3 (galanin receptor 3)
- GALR2 (galanin receptor 2)
- GALR1 (galanin receptor 1)

Gene group: Galanin receptors (GALR)
The galanin receptor is a G protein-coupled receptor, or metabotropic receptor which binds galanin.  Galanin receptors can be found throughout the peripheral and central nervous systems and the endocrine system. So far three subtypes are known to exist: GAL-R1, GAL-R2, and GAL-R3. The specific function of each subtype remains to be fully elucidated, although as of 2009 great progress is currently being made in this respect with the generation of receptor subtype-specific knockout mice, and the first selective ligands for galanin receptor subtypes. Selective galanin agonists are anticonvulsant, while antagonists produce antidepressant and anxiolytic effects in animals, so either agonist or antagonist ligands for the galanin receptors may be potentially therapeutic compounds in humans.
Identifier: HGNC group 226
Parent terms: subgroup of Peptide receptors
